cell surface receptor signaling pathway
Homo sapiens, Gene Ontology annotations

The series of molecular signals initiated by an extracellular ligand binding to a receptor located on the cell surface. The pathway ends with regulation of a downstream cellular process, e.g. transcription.

Identifier: GO:0007166
Synonyms: cell surface receptor linked signal transduction; cell surface receptor linked signaling pathway; cell surface receptor linked signalling pathway
Parent terms: is a signal transduction
Child terms with annotated genes: immune response-regulating cell surface receptor signaling pathway (309); enzyme-linked receptor protein signaling pathway (562); glutamate receptor signaling pathway (49); Notch signaling pathway (49); smoothened signaling pathway (47); integrin-mediated signaling pathway (89); Toll signaling pathway (7); Wnt signaling pathway (128); cytokine-mediated signaling pathway (397); CD40 signaling pathway (10); lipopolysaccharide-mediated signaling pathway (33); positive regulation of integrin activation by cell surface receptor linked signal transduction (2); Roundabout signaling pathway (5); purinergic nucleotide receptor signaling pathway (27); Fas signaling pathway (3); netrin-activated signaling pathway (9); reelin-mediated signaling pathway (9); apolipoprotein A-I-mediated signaling pathway (6); collagen-activated signaling pathway (10); neurotrophin signaling pathway (22); adenylate cyclase-activating G protein-coupled bile acid receptor signaling pathway (4); neuropilin signaling pathway (4); urokinase plasminogen activator signaling pathway (3); cell surface receptor signaling pathway involved in heart development (1); semaphorin-plexin signaling pathway (46); extrinsic apoptotic signaling pathway (77); cell surface receptor signaling pathway via STAT (90); chemical synaptic transmission, postsynaptic (63); Norrin signaling pathway (3); CD27 signaling pathway (5); beta-arrestin-dependent dopamine receptor signaling pathway (5)
Aspect: biological process
Further genes annotated only to more specific terms: 1463
Evidence codes: IBA biological aspect of ancestor; IC inferred by curator; IDA direct assay; IEA electronic annotation; IMP mutant phenotype; ISS sequence or structural similarity; NAS non-traceable author statement; TAS traceable author statement

Genes annotated directly (153):
- CXCL10: involved in, TAS PMID:10903763
- CD3G: involved in, IMP PMID:12407027; IC PMID:9485181; IEA; IBA
- MIF: involved in, IDA PMID:12782713
- IL12RB2: involved in, TAS PMID:8943050
- MARCO: involved in, TAS PMID:9468508
- IL7R: involved in, TAS PMID:9843216
- CD59: involved in, TAS PMID:7691713
- GLMN: acts upstream of or within, IDA PMID:12604780
- LILRA1: involved in, TAS PMID:9548455
- CD4: involved in, TAS PMID:9780207
- ADGRA2: involved in, IEA; IBA
- PTPRC: involved in, TAS PMID:2845400
- EGFR: acts upstream of or within, IDA PMID:7736574
- KLRB1: involved in, TAS PMID:8077657
- IFNGR2: involved in, TAS PMID:9616207
- EDN3: involved in, IDA PMID:1713452
- LEPR: involved in, TAS PMID:9537324
- PECAM1: involved in, IMP (part of cellular response to mechanical stimulus; occurs in endothelial cell of umbilical vein) PMID:15985432; IBA
- MET: involved in, NAS PMID:2819873
- IL27RA: involved in, TAS PMID:9600072; IEA
- PTK2B (protein tyrosine kinase 2 beta): involved in, IMP PMID:8849729
- TNFRSF25: involved in, TAS PMID:9052839
- DAG1: involved in, IMP (part of chondrocyte differentiation) PMID:26290588
- CD274 (CD274 molecule): involved in, IDA PMID:10581077
- P2RY1: involved in, TAS PMID:8630005
- PKD2: involved in, IDA PMID:27214281
- GP1BA: involved in, TAS PMID:3353370
- CD28: involved in, TAS PMID:9784967
- IFNAR2: involved in, TAS PMID:8798579
- BRD8: involved in, TAS PMID:9368056
- GAS6: involved in, IDA PMID:20103767; IBA; IEA
- TSHR: involved in, IMP PMID:12045258
- GP1BB: involved in, NAS PMID:3353370
- C5: involved in, TAS PMID:10820279
- LILRB2: involved in, TAS PMID:9079806; IEA
- HRAS (HRas proto-oncogene, GTPase): involved in, TAS PMID:9020890
- IGSF6 (immunoglobulin superfamily member 6): involved in, TAS PMID:9809579
- ADGRG6: involved in, IEA; ISS
- ASGR2 (asialoglycoprotein receptor 2): involved in, TAS PMID:3863106
- CXCL13: involved in, IDA PMID:11554781
- INHBA: involved in, TAS PMID:12456957
- KLRF1: involved in, TAS PMID:10671213
- PKD1: involved in, IDA PMID:27214281; IEA
- SEMA6A: involved in, NAS PMID:10993894
- NPR1: involved in, NAS PMID:12547834; IEA
- CD3D: involved in, IC PMID:9485181; IEA; IBA
- AGER: involved in, TAS PMID:10835680; IEA
- CD14: involved in, TAS PMID:8798531
- CSNK1A1: involved in, TAS PMID:10777483
- SST: involved in, TAS PMID:9437026
- IL17RA: involved in, NAS PMID:9367539
- CLEC2D: involved in, TAS PMID:10541800
- FPR2: involved in, IDA (occurs in macrophage) PMID:25505240
- ADAP1: involved in, TAS PMID:10333475
- CD3E: involved in, NAS PMID:12110186; IC PMID:9485181; IEA; IBA
- CCR1: involved in, TAS PMID:10770925
- BAG1: involved in, TAS PMID:8947043
- MYD88: involved in, TAS PMID:9374458
- TEK: involved in, IMP (part of cellular response to mechanical stimulus; occurs in endothelial cell of umbilical vein) PMID:15985432
- MRGPRX1: involved in, IMP PMID:20004959
- ERBB2: acts upstream of or within, IDA PMID:9685399
- MAPK14 (mitogen-activated protein kinase 14): involved in, TAS PMID:10706854
- BSG: involved in, TAS PMID:9767135
- LILRB3: involved in, TAS PMID:9382880; IEA
- TDP2: involved in, TAS PMID:10764746
- ADGRA3: involved in, IEA; IBA
- CCL2: involved in, TAS PMID:9548499
- LIFR: involved in, TAS PMID:1915266
- INHA: involved in, TAS PMID:12456957; TAS PMID:3035540
- ANXA1: involved in, TAS PMID:10882119
- KLRD1 (killer cell lectin like receptor D1): involved in, TAS PMID:7589107
- DOK2: involved in, TAS PMID:10799545; IEA
- COL4A3: involved in, NAS PMID:10766752; IEA
- ADGRA1: involved in, IEA; IBA
- TNFRSF14: involved in, TAS PMID:9153189
- NPPB: involved in, NAS PMID:12727915
- BIRC2: involved in, TAS PMID:8548810
- SIGLEC9: involved in, NAS PMID:10801860
- CD247: involved in, IC PMID:9485181; IEA
- CLEC1B: involved in, TAS PMID:10671229; IEA
- CLEC1A: involved in, TAS PMID:10671229
- EDN1: involved in, IDA PMID:1713452
- F2: involved in, IDA PMID:1672265
- NTSR2: involved in, TAS PMID:9851594
- IL13RA1: involved in, TAS PMID:9013879
- SIRPB1: involved in, TAS PMID:9062191
- CD101: involved in, TAS PMID:7722300
- CXCR2: involved in, IDA PMID:10734056; IDA PMID:10878382
- TFRC: involved in, IDA PMID:9465039
- CHRM4: involved in, TAS PMID:2739737
- LY6E: involved in, TAS PMID:8650192
- TRPA1: involved in, IEA; ISS (has input (E)-cinnamaldehyde; part of cellular response to food) PMID:25605129
- OXTR: involved in, TAS PMID:1313946
- CCL25: involved in, TAS PMID:10640743
- GEM: involved in, TAS PMID:7912851
- GIPR: involved in, TAS PMID:7556958; IEA
- TGFA: involved in, IDA (occurs in epithelial cell; part of positive regulation of epithelial cell proliferation) PMID:11278323
- CD2: involved in, TAS PMID:10575274
- DTX1: involved in, TAS PMID:9590294
- IL17C: involved in, TAS PMID:10639155
- ADCYAP1R1: involved in, TAS PMID:7902709; IEA
- CABIN1: involved in, NAS PMID:9655484
- TSPAN12: involved in, ISS; IEA
- AGTR2: involved in, IDA PMID:10406457; TAS PMID:7945336
- IL1R1: involved in, TAS PMID:1833184
- P2RX7: involved in, ISS; IBA
- MRGPRE: involved in, IDA (part of intracellular glucose homeostasis) PMID:40446798
- IFITM1: involved in, TAS PMID:7559564
- TNFRSF10B: involved in, TAS PMID:9311998
- LY96: involved in, TAS PMID:10359581
- HFE: involved in, IDA (has input TFRC) PMID:9465039
- CDH5 (cadherin 5): involved in, IDA (occurs in endothelial cell of artery; part of regulation of vascular permeability; has input CDH5) PMID:23159740
- SAG: involved in, TAS PMID:7670478
- PRMT1: involved in, TAS PMID:9029147
- CXCR1: involved in, IDA PMID:10734056
- BDKRB2: involved in, TAS PMID:7916737
- IRF9 (interferon regulatory factor 9): involved in, TAS PMID:1630447
- NUP62: involved in, NAS PMID:10373430; IDA PMID:10799545
- MERTK: involved in, TAS PMID:8086340
- CLEC4A: involved in, TAS PMID:10438934
- ARRB1: involved in, IDA (part of intracellular glucose homeostasis) PMID:40446798
- CCKBR (cholecystokinin B receptor): involved in, NAS PMID:10913157
- ATP1A4 (ATPase Na+/K+ transporting subunit alpha 4): involved in, ISS (occurs in sperm; occurs in membrane raft)
- MADD: involved in, TAS PMID:9115275
- GPHA2 (glycoprotein hormone subunit alpha 2): involved in, IMP PMID:12045258; IBA
- LILRB5 (leukocyte immunoglobulin like receptor B5): involved in, TAS PMID:9548455; IEA
- EVL: involved in, NAS PMID:10993894
- DOK1: involved in, TAS PMID:10799545; IEA
- ADRB2: involved in, TAS PMID:1371121
- KLRC1: involved in, TAS PMID:2007850
- IFNG: involved in, TAS PMID:10477596
- EDN2: involved in, IC PMID:2649896
- IL2RA (interleukin 2 receptor subunit alpha): involved in, TAS PMID:2983318
- IFNA2: involved in, TAS PMID:6158094
- TF: involved in, IDA PMID:9465039
- PIP4K2B: involved in, TAS PMID:9038203
- GFRA1: involved in, NAS PMID:8674117
- TNFRSF13B: involved in, TAS PMID:9311921
- AGRN: involved in, IMP (part of chondrocyte differentiation) PMID:26290588
- BIRC3: involved in, TAS PMID:8548810
- TNK2: involved in, TAS PMID:20432460
- IFNB1: involved in, TAS PMID:10640778
- PRL: involved in, TAS PMID:10854700; IBA
- ADGRE5: involved in, TAS PMID:7636245; IEA
- KLRG1: involved in, TAS PMID:9842918
- CD27: involved in, NAS PMID:14556986
- EDNRB: involved in, TAS PMID:8810293
- TOR2A: involved in, IDA PMID:12910263
- CXCR3: involved in, IDA PMID:11554781
- CCR5: involved in, TAS PMID:8639485
- MKNK2: involved in, TAS PMID:8415712
- MAGI1 (membrane associated guanylate kinase, WW and PDZ domain containing 1): involved in, TAS PMID:9647739
- TRPV1: involved in, TAS PMID:9349813

Genes annotated directly: involved in, IBA (107):
- TRBV29-1 (T cell receptor beta variable 29-1)
- TRBV5-1 (T cell receptor beta variable 5-1)
- TRBV4-3 (T cell receptor beta variable 4-3)
- TRBV7-8 (T cell receptor beta variable 7-8)
- TRBV14 (T cell receptor beta variable 14)
- TRBV19 (T cell receptor beta variable 19)
- TRBV6-4 (T cell receptor beta variable 6-4)
- MILR1 (mast cell immunoglobulin like receptor 1)
- TRBV7-9 (T cell receptor beta variable 7-9)
- FCGR3B (Fc gamma receptor IIIb)
- FCGR2A (Fc gamma receptor IIa)
- MS4A7 (membrane spanning 4-domains A7)
- FCER1A (Fc epsilon receptor Ia)
- SPN (sialophorin)
- TRBV3-1 (T cell receptor beta variable 3-1)
- SIGIRR (single Ig and TIR domain containing)
- FCRLB (Fc receptor like B)
- TRBV5-5 (T cell receptor beta variable 5-5)
- TRBV11-3 (T cell receptor beta variable 11-3)
- TRAF5 (TNF receptor associated factor 5)
- FCGR2C (Fc gamma receptor IIc (gene/pseudogene))
- FCGR1A (Fc gamma receptor Ia)
- TNFSF11 (TNF superfamily member 11)
- TRBV7-3 (T cell receptor beta variable 7-3)
- TRBV16 (T cell receptor beta variable 16)
- LAG3 (lymphocyte activating 3)
- MS4A8 (membrane spanning 4-domains A8)
- FCRL4 (Fc receptor like 4)
- TRBV12-3 (T cell receptor beta variable 12-3)
- MS4A6E (membrane spanning 4-domains A6E)
- MS4A5 (membrane spanning 4-domains A5)
- TRBV10-2 (T cell receptor beta variable 10-2)
- FCRLA (Fc receptor like A)
- TRBV20-1 (T cell receptor beta variable 20-1)
- TRBV5-6 (T cell receptor beta variable 5-6)
- FCRL6 (Fc receptor like 6)
- LTA (lymphotoxin alpha)
- IL36R (interleukin 36 receptor)
- FCRL3 (Fc receptor like 3)
- FCGR1BP (Fc gamma receptor Ib, pseudogene)
- TRBV5-3 (T cell receptor beta variable 5-3 (non-functional))
- MS4A12 (membrane spanning 4-domains A12)
- TRBV30 (T cell receptor beta variable 30)
- TRBV7-4 (T cell receptor beta variable 7-4)
- TRBV6-3 (T cell receptor beta variable 6-3)
- TRBV7-6 (T cell receptor beta variable 7-6)
- TNFSF15 (TNF superfamily member 15)
- TRBV7-1 (T cell receptor beta variable 7-1 (non-functional))
- TRBV2 (T cell receptor beta variable 2)
- MS4A6A (membrane spanning 4-domains A6A)
- FCGR2B (Fc gamma receptor IIb)
- IL1RAPL1 (interleukin 1 receptor accessory protein like 1)
- TRBV17 (T cell receptor beta variable 17 (non-functional))
- IL40 (interleukin 40)
- TRBV9 (T cell receptor beta variable 9)
- TRBV6-1 (T cell receptor beta variable 6-1)
- FCRL1 (Fc receptor like 1)
- TRBV5-4 (T cell receptor beta variable 5-4)
- FCRL2 (Fc receptor like 2)
- FCRL5 (Fc receptor like 5)
- TRBV6-8 (T cell receptor beta variable 6-8)
- FCGR3A (Fc gamma receptor IIIa)
- TRBV18 (T cell receptor beta variable 18)
- TNFSF10 (TNF superfamily member 10)
- TRBV6-9 (T cell receptor beta variable 6-9)
- UNQ5830/PRO19650/PRO19816
- TRBV7-7 (T cell receptor beta variable 7-7)
- MS4A2 (membrane spanning 4-domains A2)
- TRB (T cell receptor beta locus)
- MS4A18 (membrane spanning 4-domains A18)
- TRBV12-4 (T cell receptor beta variable 12-4)
- MAPK1 (mitogen-activated protein kinase 1)
- TRAF3 (TNF receptor associated factor 3)
- TRBV4-2 (T cell receptor beta variable 4-2)
- TRBV7-2 (T cell receptor beta variable 7-2)
- IL1RAPL2 (interleukin 1 receptor accessory protein like 2)
- TRBV5-8 (T cell receptor beta variable 5-8)
- TRBV27 (T cell receptor beta variable 27)
- TRBV6-7 (T cell receptor beta variable 6-7 (non-functional))
- MAPK3 (mitogen-activated protein kinase 3)
- TRAF4 (TNF receptor associated factor 4)
- TNFSF14 (TNF superfamily member 14)
- TRBV4-1 (T cell receptor beta variable 4-1)
- MS4A10 (membrane spanning 4-domains A10)
- TRBV5-7 (T cell receptor beta variable 5-7 (non-functional))
- TRBV15 (T cell receptor beta variable 15)
- TRBV6-2 (T cell receptor beta variable 6-2)
- TRBV20OR9-2 (T cell receptor beta variable 20/OR9-2 (non-functional))
- IL1R2 (interleukin 1 receptor type 2)
- MS4A1 (membrane spanning 4-domains A1)
- TRBV24-1 (T cell receptor beta variable 24-1)
- TRBV28 (T cell receptor beta variable 28)
- MS4A15 (membrane spanning 4-domains A15)
- MS4A13 (membrane spanning 4-domains A13)
- MS4A14 (membrane spanning 4-domains A14)
- TRBV25-1 (T cell receptor beta variable 25-1)
- TRBV12-5 (T cell receptor beta variable 12-5)
- CD40LG (CD40 ligand)
- TRBV11-2 (T cell receptor beta variable 11-2)
- TRBV23-1 (T cell receptor beta variable 23-1 (non-functional))
- TRBV11-1 (T cell receptor beta variable 11-1)
- LTB (lymphotoxin beta)
- TRBV13 (T cell receptor beta variable 13)
- TRBV10-3 (T cell receptor beta variable 10-3)
- TRBV10-1 (T cell receptor beta variable 10-1)
- TRBV6-5 (T cell receptor beta variable 6-5)
- TRBV6-6 (T cell receptor beta variable 6-6)

Genes annotated directly: involved in, IEA (86):
LILRA4 GCGR CELSR1 TYROBP ADGRG1 SPG21 FZD2 ADGRD2 FZD8 FZD10 LILRA2 PTH1R ADGRG2 MCHR1 ERBB4 ADGRF5 ADGRF2P ADGRF1 CALCR CELSR3 ADGRG3 ADGRE3 FZD4 GHRHR CALCRL
FZD3 ADGRF4 EPGN CBLC GLP2R ADGRV1 LILRB1 CD79A ADGRE2 FLT3 CD79B GLP1R ADGRD1 CD36 NFAM1 CELSR2 SCTR FZD9 CBLB KHDRBS1 RNF31 VIPR1 ADGRL3 FCER1G SMO
CRHR2 IL1A ITGB8 MAP3K1 ADGRE4P ADGRG4 ADGRB1 LRRK2 FZD5 CD8A LILRA6 MLKL ADGRB3 FZD1 CBL CRHR1 ADGRG7 TICAM1 KIR3DX1 FZD7 ADGRF3 ADGRB2 THY1 ADGRG5 ADGRL1
VIPR2 MAP2K4 ADGRL4 PIK3CD ADGRE1 ADGRL2 FZD6 GPR157 PTH2R LILRB4 IL18

Genes annotated directly: involved in, ISS (5):
CLCF1, LAMA1, RTN4R, RTN4RL2, TIRAP
